microRNA set: GO0036057 slit diaphragm
Species: Homo sapiens
Database: miEAA, miRWalk GO mature

microRNAs (9):
hsa-miR-335-5p, hsa-miR-192-5p, hsa-miR-92a-3p, hsa-miR-26b-5p, hsa-miR-324-3p, hsa-miR-145-5p, hsa-miR-155-5p, hsa-miR-215-5p, hsa-miR-124-3p
